# 20058202-Table5

Organism: Homo sapiens
Source: Harmonizome dataset GeneSigDB Published Gene Signatures
Set type: PubMedID
Association: gene-PubMedID associations by PubMedID of publication reporting gene signature
Measurement: association by data aggregation

Genes (28):
- ABLIM1 (actin binding LIM protein 1)
- ADAMTS1 (ADAM metallopeptidase with thrombospondin type 1 motif 1)
- AGT (angiotensinogen)
- CCN5 (cellular communication network factor 5)
- COL14A1 (collagen type XIV alpha 1 chain)
- COL21A1 (collagen type XXI alpha 1 chain)
- EBF1 (EBF transcription factor 1)
- EBF3 (EBF transcription factor 3)
- ELN (elastin)
- EMP1 (epithelial membrane protein 1)
- ENPP2 (ectonucleotide pyrophosphatase/phosphodiesterase 2)
- EPB41L3 (erythrocyte membrane protein band 4.1 like 3)
- EPHA5 (EPH receptor A5)
- FMN1 (formin 1)
- HECW2 (HECT, C2 and WW domain containing E3 ubiquitin protein ligase 2)
- ITGA7 (integrin subunit alpha 7)
- JAG1 (jagged canonical Notch ligand 1)
- KCNN4 (potassium calcium-activated channel subfamily N member 4)
- MTERF4 (mitochondrial transcription termination factor 4)
- MYH11 (myosin heavy chain 11)
- PDE1C (phosphodiesterase 1C)
- PGAP4 (post-GPI attachment to proteins GalNAc transferase 4)
- PLAU (plasminogen activator, urokinase)
- POSTN (periostin)
- RGS5 (regulator of G protein signaling 5)
- RIMS3 (regulating synaptic membrane exocytosis 3)
- RNF144B (ring finger protein 144B)
- SPP1 (secreted phosphoprotein 1)

Study: PMID:20058202
Link: http://genesigdb.org/genesigdb/signaturedetail.jsp?signatureId=20058202-Table5
